Organism: Mus musculus
Source: Enrichr library WikiPathways 2016
Set type: genes taking part in a curated pathway
Resource: http://www.wikipathways.org/index.php/Download_Pathways

Genes (158):
Ada, Adcy1, Adcy10, Adcy2, Adcy3, Adcy4, Adcy5, Adcy6, Adcy7, Adcy8, Adcy9, Adk, Adprm, Adsl, ADSS, Adss1, Ak1, Ak2, Ak4, Ak5, Ak7, Allc, Ampd1, Ampd2, Ampd3,
Aprt, Atic, Cant1, Dck, Dguok, Enpp1, Enpp3, Entpd1, Entpd2, Entpd3, Entpd4, Entpd5, Entpd6, Entpd8, Fhit, Gart, Gmpr, Gmpr2, Gmps, Gucy1a1, Gucy1a2, Gucy1b1, Gucy2c, Gucy2d, Gucy2f,
Guk1, Hprt1, Impdh1, Impdh2, Itpa, Nme1, Nme2, Nme3, Nme4, Nme5, Nme6, Nme7, Npr1, Npr2, Nt5c, Nt5c1a, Nt5c1b, Nt5c2, Nt5c3, Nt5e, Nt5m, Ntpcr, Nudt2, Nudt5, Nudt9,
Paics, Papss1, Papss2, Pde10a, Pde11a, Pde1a, Pde1b, Pde1c, Pde2a, Pde3a, Pde3b, Pde4a, Pde4b, Pde4c, Pde5a, Pde6a, Pde6b, Pde6c, Pde6d, Pde6g, Pde6h, Pde7a, Pde7b, Pde8a, Pde8b,
Pde9a, Pfas, Pgm1, Pgm2, Pklr, Pkm, Pnp, Pnpt1, Pola1, Pola2, Pold1, Pold2, Pold3, Pold4, Pole, Pole2, Pole3, Pole4, Polr1a, Polr1b, Polr1c, Polr1d, Polr1e, Polr1h, Polr2a,
Polr2b, Polr2c, Polr2d, Polr2e, Polr2f, Polr2g, Polr2h, Polr2i, Polr2j, Polr2l, Polr3a, Polr3b, Polr3c, Polr3d, Polr3e, Polr3f, Polr3g, Polr3gl, Polr3h, Polr3k, Ppat, Prim1, Prim2, Prps1, Prps1l1,
Prps2, Prune1, Rrm1, Rrm2, Rrm2b, Gda, Xdh, Urad

Gene set: Purine metabolism Mus musculus WP2185
